ZBTB9 (Homo sapiens): relations recorded in curated interaction databases

ZBTB9 interacts with ACTC1 (BioGRID) [PMID 30890647]; APEX1 (BioGRID) [PMID 34079125]; AR (IntAct/BioGRID) [PMID 33640491]; BRD1 (BioGRID) [PMID 31753913]; CAPN7 (IntAct/BioGRID) [PMID 25416956]; CBX8 (IntAct/BioGRID) [PMID 32296183]; CDYL2 (IntAct/BioGRID) [PMID 32296183]; CENPA (BioGRID) [PMID 34079125]; CEP63 (IntAct) [PMID 35709258]; CHURC1 (IntAct/BioGRID) [PMID 20211142]; CIB4 (IntAct/BioGRID) [PMID 32296183]; CIC (BioGRID) [PMID 29844126]; CKS1B (IntAct/BioGRID) [PMID 32296183]; COIL (BioGRID) [PMID 34079125]; CRK (BioGRID) [PMID 33961781]; DDA1 (BioGRID) [PMID 37689310]; DTNB (IntAct/BioGRID) [PMID 25416956, 31515488]; DYRK2 (IntAct/BioGRID) [PMID 25416956]; EFEMP1 (IntAct/BioGRID) [PMID 28514442, 33961781]; EHHADH (IntAct/BioGRID) [PMID 25416956, 32296183]; EIF4E2 (IntAct/BioGRID) [PMID 25416956, 31515488]; EN1 (IntAct/BioGRID) [PMID 35140242]; FARSB (BioGRID) [PMID 33961781]; FBLN5 (BioGRID) [PMID 33961781]; FOXD4 (IntAct/BioGRID) [PMID 28514442, 33961781].
ZBTB9 interacts with FOXD4L1 (BioGRID) [PMID 33961781]; FOXD4L6 (IntAct/BioGRID) [PMID 26186194, 28514442, 33961781]; FTL (BioGRID) [PMID 33961781]; GATA2 (IntAct/BioGRID) [PMID 35140242]; GATA3 (IntAct/BioGRID) [PMID 35140242]; GTF2E1 (IntAct/BioGRID) [PMID 20211142]; H3-3A (BioGRID) [PMID 36089195]; H3-3B (BioGRID) [PMID 36089195]; H3C1 (BioGRID) [PMID 36089195]; H3C10 (BioGRID) [PMID 36089195]; H3C11 (BioGRID) [PMID 36089195]; H3C12 (BioGRID) [PMID 36089195]; H3C2 (BioGRID) [PMID 36089195]; H3C3 (BioGRID) [PMID 36089195]; H3C4 (BioGRID) [PMID 36089195]; H3C6 (BioGRID) [PMID 36089195]; H3C7 (BioGRID) [PMID 36089195]; H3C8 (BioGRID) [PMID 36089195]; HDAC1 (BioGRID) [PMID 34709266]; HECW2 (BioGRID) [PMID 24163370]; HNF4A (IntAct/BioGRID) [PMID 35140242]; KLF12 (IntAct/BioGRID) [PMID 35140242]; KLF3 (IntAct/BioGRID) [PMID 35140242]; KRTAP1-1 (IntAct/BioGRID) [PMID 32296183]; KRTAP10-3 (BioGRID) [PMID 25416956].
ZBTB9 interacts with KRTAP10-7 (IntAct/BioGRID) [PMID 25416956, 32296183]; KRTAP10-9 (IntAct/BioGRID) [PMID 25416956, 32296183]; KRTAP12-2 (IntAct/BioGRID) [PMID 25416956, 32296183]; LASP1 (IntAct/BioGRID) [PMID 25416956, 31515488]; LHX6 (IntAct/BioGRID) [PMID 35140242]; LTBP2 (BioGRID) [PMID 33961781]; MCM6 (IntAct/BioGRID) [PMID 25416956]; MDFI (IntAct/BioGRID) [PMID 25416956, 32296183]; MED19 (IntAct) [PMID 15175163]; MED29 (IntAct/BioGRID) [PMID 15175163, 33961781]; MORF4L1 (IntAct/BioGRID) [PMID 25416956, 31515488, 32296183]; MYB (IntAct/BioGRID) [PMID 35140242]; MYBL2 (IntAct/BioGRID) [PMID 20211142]; MYC (BioGRID) [PMID 30415952]; NACC1 (IntAct/BioGRID) [PMID 28514442, 33961781]; NELL2 (IntAct/BioGRID) [PMID 28514442, 33961781]; NFKB1 (IntAct/BioGRID) [PMID 20211142]; NHLH1 (IntAct/BioGRID) [PMID 35140242]; NOTCH2 (BioGRID) [PMID 33961781]; NPM1 (IntAct/BioGRID) [PMID 30021884]; NR3C1 (IntAct/BioGRID) [PMID 20211142]; NUBP1 (BioGRID) [PMID 33961781]; NUP43 (BioGRID) [PMID 37689310]; NXF1 (BioGRID) [PMID 29395067]; PARP1 (IntAct/BioGRID) [PMID 20211142, 34079125].
ZBTB9 interacts with PAX6 (IntAct/BioGRID) [PMID 35140242]; PHF21A (BioGRID) [PMID 34709266]; PIN1 (IntAct/BioGRID) [PMID 25416956, 32296183]; PIN4 (IntAct/BioGRID) [PMID 25416956, 31515488]; PIPSL (BioGRID) [PMID 33961781]; POC5 (IntAct) [PMID 35709258]; POLR1E (BioGRID) [PMID 34079125]; POLR1G (BioGRID) [PMID 34079125]; PPARG (IntAct/BioGRID) [PMID 20211142]; PPARGC1B (IntAct/BioGRID) [PMID 20211142]; PSME3 (IntAct/BioGRID) [PMID 26186194, 28514442, 33961781]; RARA (BioGRID) [PMID 30021884]; RCOR1 (BioGRID) [PMID 34709266]; RFPL4B (BioGRID) [PMID 33961781]; RHEX (BioGRID) [PMID 26186194, 33961781]; SLX4 (BioGRID) [PMID 37071664]; SMC5 (IntAct) [PMID 36373674]; SNIP1 (IntAct/BioGRID) [PMID 32296183]; SNRNP40 (BioGRID) [PMID 37689310]; SYTL4 (IntAct/BioGRID) [PMID 32296183]; TCEA2 (IntAct/BioGRID) [PMID 32296183]; TCEANC (IntAct/BioGRID) [PMID 32296183]; TEAD1 (IntAct/BioGRID) [PMID 35140242]; TLK2 (IntAct) [PMID 33323470]; TP53BP1 (IntAct/BioGRID) [PMID 29656893].
ZBTB9 interacts with TP53INP1 (IntAct/BioGRID) [PMID 28514442, 33961781]; TSPYL1 (BioGRID) [PMID 32296183]; TSR2 (IntAct/BioGRID) [PMID 25416956, 32296183]; TTC29 (BioGRID) [PMID 33961781]; TTC5 (IntAct/BioGRID) [PMID 28514442, 33961781]; TUBA8 (BioGRID) [PMID 25416956, 32296183]; UBE2I (BioGRID) [PMID 32296183]; VWCE (IntAct/BioGRID) [PMID 28514442, 33961781]; YY1 (IntAct/BioGRID) [PMID 35140242]; ZBTB24 (IntAct/BioGRID) [PMID 32296183]; ZBTB26 (IntAct/BioGRID) [PMID 32296183]; ZBTB34 (BioGRID) [PMID 33961781]; ZBTB48 (IntAct/BioGRID) [PMID 32296183]; ZFP64 (IntAct/BioGRID) [PMID 20211142]; ZFY (IntAct/BioGRID) [PMID 20211142]; ZKSCAN5 (IntAct/BioGRID) [PMID 20211142]; ZMYM2 (BioGRID) [PMID 32891193, 33961781]; ZNF23 (IntAct/BioGRID) [PMID 20211142]; ZNF330 (BioGRID) [PMID 34079125]; ZNF407 (IntAct/BioGRID) [PMID 20211142]; ZNF408 (IntAct/BioGRID) [PMID 20211142, 28514442, 33961781]; ZNF417 (IntAct/BioGRID) [PMID 32296183]; ZNF71 (IntAct/BioGRID) [PMID 32296183]; ZZZ3 (IntAct/BioGRID) [PMID 20211142].